Organism: Danio rerio
Source: FishEnrichr library GO Biological Process GeneRIF Predicted zscore
Set type: genes predicted for the term from their co-expression with genes already linked to it

Genes (97):
- aldh1a2 (aldehyde dehydrogenase 1 family, member A2)
- anln (anillin, actin binding protein)
- apela (apelin receptor early endogenous ligand)
- arf1 (ARF GTPase 1)
- aspm (assembly factor for spindle microtubules)
- asz1 (ankyrin repeat, SAM and basic leucine zipper domain containing 1)
- aurka (aurora kinase A)
- aurkb (aurora kinase B)
- avd (avidin)
- ccnd1 (cyclin D1)
- ccne1 (cyclin E1)
- cdh1 (cadherin 1, type 1, E-cadherin (epithelial))
- cdk2 (cyclin dependent kinase 2)
- cdt1 (chromatin licensing and DNA replication factor 1)
- cenpw (centromere protein W)
- cep72 (centrosomal protein 72)
- cnot8 (CCR4-NOT transcription complex, subunit 8)
- ctcf (CCCTC-binding factor (zinc finger protein))
- ctnna1 (catenin alpha 1)
- ctsba (cathepsin Ba)
- cxadr (CXADR cell adhesion molecule)
- cyp11a1.1 (cytochrome P450 family 11 subfamily A member 1, tandem duplicate 1)
- ddx39ab (DExD-box helicase 39Ab)
- ddx4 (DEAD-box helicase 4)
- dhx16 (DEAH-box helicase 16)
- dkc1 (dyskerin pseudouridine synthase 1)
- dmrt1 (doublesex and mab-3 related transcription factor 1)
- dtl (denticleless E3 ubiquitin protein ligase adapter)
- dvl2 (dishevelled segment polarity protein 2)
- eif4ebp3l (eukaryotic translation initiation factor 4E binding protein 3, like)
- elavl1a (ELAV like RNA binding protein 1a)
- elavl2 (ELAV like RNA binding protein 2)
- esco2 (establishment of sister chromatid cohesion N-acetyltransferase 2)
- ezh2 (enhancer of zeste 2 polycomb repressive complex 2 subunit)
- fbl (fibrillarin rRNA 2'-O-methyltransferase)
- foxh1 (forkhead box H1)
- ftr82 (finTRIM family, member 82)
- gar1 (GAR1 ribonucleoprotein)
- gdf3 (growth differentiation factor 3)
- gspt1l (G1 to S phase transition 1, like)
- hcfc1a (host cell factor C1a)
- hdac1 (histone deacetylase 1)
- hells (helicase, lymphoid specific)
- hmmr (hyaluronan mediated motility receptor)
- irag2 (inositol 1,4,5-triphosphate receptor associated 2)
- kif17 (kinesin family member 17)
- larp7 (La ribonucleoprotein 7, transcriptional regulator)
- lnx2b (ligand of numb-protein X 2b)
- mapk14a (mitogen-activated protein kinase 14a)
- metap2b (methionyl aminopeptidase 2b)
- mthfd1b (methylenetetrahydrofolate dehydrogenase (NADP+ dependent) 1b)
- ncapd2 (non-SMC condensin I complex, subunit D2)
- ncaph (non-SMC condensin I complex, subunit H)
- nherf1a (NHERF family PDZ scaffold protein 1a)
- nolc1 (nucleolar and coiled-body phosphoprotein 1)
- nucleolin (nucleolin multifunctional protein)
- nusap1 (nucleolar and spindle associated protein 1)
- p2rx4a (purinergic receptor P2X, ligand-gated ion channel, 4a)
- pcna (proliferating cell nuclear antigen)
- pias4a (protein inhibitor of activated STAT, 4a)
- pip5k1aa (phosphatidylinositol-4-phosphate 5-kinase, type I, alpha, a)
- piwil2 (piwi-like RNA-mediated gene silencing 2)
- plk1 (polo-like kinase 1 (Drosophila))
- plrg1 (pleiotropic regulator 1)
- pou5f3 (POU domain, class 5, transcription factor 3)
- rac1a (Rac family small GTPase 1a)
- racgap1 (Rac GTPase activating protein 1)
- rarab (retinoic acid receptor, alpha b)
- ror2 (receptor tyrosine kinase-like orphan receptor 2)
- ruvbl2 (RuvB-like AAA ATPase 2)
- ryk (receptor like tyrosine kinase)
- sae1 (SUMO1 activating enzyme subunit 1)
- sall4 (spalt-like transcription factor 4)
- sass6 (SAS-6 centriolar assembly protein)
- selenoh (selenoprotein H)
- sfrp1a (secreted frizzled-related protein 1a)
- slc16a1b (solute carrier family 16 member 1b)
- slc2a10 (solute carrier family 2 member 10)
- slc43a1a (solute carrier family 43 member 1a)
- smad5 (SMAD family member 5)
- smyd5 (SMYD family member 5)
- snai1a (snail family zinc finger 1a)
- snu13b (SNU13 homolog, small nuclear ribonucleoprotein b (U4/U6.U5))
- ssrp1a (structure specific recognition protein 1a)
- sycp1 (synaptonemal complex protein 1)
- tbx16 (T-box transcription factor 16)
- tdgf1 (teratocarcinoma-derived growth factor 1)
- tjp3 (tight junction protein 3)
- tmprss4a (transmembrane serine protease 4a)
- tnpo2a (transportin 2a)
- tor1 (torsin family 1)
- tp53 (tumor protein p53)
- ttk (ttk protein kinase)
- uhrf1 (ubiquitin-like with PHD and ring finger domains 1)
- unga (uracil DNA glycosylase a)
- utp25 (UTP25 small subunit processor component)
- wee1 (WEE1 G2 checkpoint kinase)

Set: ribonucleotide metabolic process (GO:0009259)
